Organism: Homo sapiens
Source: Harmonizome dataset GeneRIF Biological Term Annotations
Set type: biological term
Association: gene-biological term associations from literature-supported statements describing functions of genes
Measurement: association by literature curation

Genes (121):
ABCB1, ABCB9, ABCC6, ACADM, ACE, ACHE, ADRA2B, ADRB2, ALB, ALOX15, ANXA6, APOB, APOE, APOH, APP, ARMS2, ASAH1, ASAH2, B2M, BRCA1, BRCA2, CA2, CBL, CCN1, CCR5,
CFH, CGB3, CLDN2, COMT, CRISP1, CTBP1, CTSS, CYP19A1, DEFB103B, DPYD, DRD4, ECE1, FGF23, FOXO1, GALT, GANAB, GANC, GBA1, GGT2P, GZMB, GZMK, HLA-A, HLA-DQB1, HLA-DRB1, HLA-DRB4,
HOXC6, HTR2C, IL10, IL1B, IL2RB, KCNH2, LTF, MBL2, MCPH1, MDM2, MME, MMP2, MMP7, MPG, MPO, MT-TA, MT-TK, NCEH1, NOS2, NOS3, NPHS1, NPPC, OGA, OPRM1, OSBPL2,
PDGFA, PDGFB, PGAM3P, PIN1, PLA2R1, PLIN1, PLIN2, PLIN3, PMS2, PNLIP, PNPLA2, RACK1, SEMG1, SEMG2, SGK1, SGK2, SGK3, SH2D1A, SLC15A1, SLC1A4, SLC1A5, SLC38A2, SLC38A4, SLC6A19, SLC6A4,
SLC7A5, SLC9A1, SMPD2, SMPD3, SNCA, SPHK1, SPHK2, TERT, TFAP2B, TFRC, TGFB1, TNF, TNFRSF1A, TP53, TPM2, TPSG1, TTR, VWF, WAS, WDR36, YWHAQ

Set: neutral
